ADGRE4P (Homo sapiens): relations recorded in curated interaction databases

ADGRE4P interacts with ADAMTS2 (BioGRID) [PMID 33961781]; ARSG (BioGRID) [PMID 33961781]; CNNM1 (BioGRID) [PMID 33961781]; CNTNAP3 (BioGRID) [PMID 33961781]; ECEL1 (BioGRID) [PMID 33961781]; ENTPD7 (BioGRID) [PMID 33961781]; FKTN (BioGRID) [PMID 33961781]; GALNT6 (BioGRID) [PMID 33961781]; GPAA1 (BioGRID) [PMID 33961781]; GPC4 (BioGRID) [PMID 33961781]; HYAL2 (BioGRID) [PMID 33961781]; ITGA7 (BioGRID) [PMID 33961781]; LARGE2 (BioGRID) [PMID 33961781]; MAN2A2 (BioGRID) [PMID 33961781]; MANEA (BioGRID) [PMID 33961781]; PIGS (BioGRID) [PMID 33961781]; PIGU (BioGRID) [PMID 33961781]; POMGNT2 (BioGRID) [PMID 33961781]; PXYLP1 (BioGRID) [PMID 33961781]; RIGI (BioGRID) [PMID 32513696]; SELENON (BioGRID) [PMID 33961781]; ST6GALNAC3 (BioGRID) [PMID 33961781]; TCTN2 (BioGRID) [PMID 33961781]; TMBIM6 (BioGRID) [PMID 33961781]; UGT8 (BioGRID) [PMID 33961781].